Disease: Globoid cell leukodystrophy
Species: Homo sapiens
Database: DisGeNET, all sources
UMLS: C0023521
Class: Disease or Syndrome

Score 0.3 or more (1):
GALC

Score 0.1 to 0.3 (1):
PSAP

Score below 0.1, mostly text-mined (33):
- GLB1 (galactosidase beta 1)
- SNCA (synuclein alpha)
- ARSA (arylsulfatase A)
- GCLC (glutamate-cysteine ligase catalytic subunit)
- NFE2L2 (NFE2 like bZIP transcription factor 2)
- PIEZO1 (piezo type mechanosensitive ion channel component 1 (Er blood group))
- GCA (grancalcin)
- GMCL1 (germ cell-less 1, spermatogenesis associated)
- GMCL2 (germ cell-less 2, spermatogenesis associated)
- AAVS1 (adeno-associated virus integration site 1)
- ACTB (actin beta)
- ANGPT2 (angiopoietin 2)
- ASAH1 (N-acylsphingosine amidohydrolase 1)
- VPS51 (VPS51 subunit of GARP complex)
- CASP3 (caspase 3)
- CHIT1 (chitinase 1)
- COL4A1 (collagen type IV alpha 1 chain)
- CSF2 (colony stimulating factor 2)
- IDUA (alpha-L-iduronidase)
- IGF1 (insulin like growth factor 1)
- IGF2R (insulin like growth factor 2 receptor)
- LAMP1 (lysosome associated membrane protein 1)
- LAMC2 (laminin subunit gamma 2)
- PECAM1 (platelet and endothelial cell adhesion molecule 1)
- PLA2G1B (phospholipase A2 group IB)
- TP53 (tumor protein p53)
- VHL (von Hippel-Lindau tumor suppressor)
- YWHAZ (tyrosine 3-monooxygenase/tryptophan 5-monooxygenase activation protein zeta)
- DEGS1 (delta 4-desaturase, sphingolipid 1)
- BECN1 (beclin 1)
- EBP (EBP cholestenol delta-isomerase)
- RNF139 (ring finger protein 139)
- PLB1 (phospholipase B1)
